Gene set: DDB2
Species: Homo sapiens
Database: Enrichr library BioPlex 2017
Set type: proteins that physically interact with the named protein or belong to its complex
Resource: http://bioplex.hms.harvard.edu/

Genes (26):
- SCCPDH (saccharopine dehydrogenase (putative))
- PFDN4 (prefoldin subunit 4)
- FOXN3 (forkhead box N3)
- DDB1 (damage specific DNA binding protein 1)
- CCT2 (chaperonin containing TCP1 subunit 2)
- CRYBA4 (crystallin beta A4)
- PFDN2 (prefoldin subunit 2)
- TIGD3 (tigger transposable element derived 3)
- COPS7A (COP9 signalosome subunit 7A)
- COPS5 (COP9 signalosome subunit 5)
- FGL1 (fibrinogen like 1)
- ZNRD2 (zinc ribbon domain containing 2)
- COPS6 (COP9 signalosome subunit 6)
- CUL4A (cullin 4A)
- COPS8 (COP9 signalosome subunit 8)
- SUPT6H (SPT6 homolog, histone chaperone and transcription elongation factor)
- CCT7 (chaperonin containing TCP1 subunit 7)
- CUL4B (cullin 4B)
- SPATA6 (spermatogenesis associated 6)
- APEX2 (apurinic/apyrimidinic endodeoxyribonuclease 2)
- GTSE1 (G2 and S-phase expressed 1)
- COPS2 (COP9 signalosome subunit 2)
- COPS7B (COP9 signalosome subunit 7B)
- COPS4 (COP9 signalosome subunit 4)
- PFDN5 (prefoldin subunit 5)
- SAMD4A (sterile alpha motif domain containing 4A)
